transmembrane transporter complex
Saccharomyces cerevisiae S288C, Gene Ontology annotations

A transmembrane protein complex which enables the transfer of a substance from one side of a membrane to the other.

Identifier: GO:1902495
Parent terms: is a membrane protein complex; is a transporter complex
Child terms with annotated genes: high-affinity iron permease complex (3); monoatomic ion channel complex (19); respiratory chain complex III (10); respiratory chain complex IV (17); high-affinity iron exporter complex (2); ATPase dependent transmembrane transport complex (20); mitochondrial pyruvate carrier complex (3)
Aspect: cellular component
Evidence codes: IEA electronic annotation

Genes annotated directly (2):
- FET3 (ferroxidase FET3): part of, IEA
- FET5 (ferroxidase FET5): part of, IEA

Further genes annotated to more specific terms (71):
- ATP15 (F1F0 ATP synthase subunit epsilon)
- VMA13 (H(+)-transporting V1 sector ATPase subunit H)
- YPR170W-B (uncharacterized protein)
- ATP4 (F1F0 ATP synthase subunit 4)
- MCO10 (Mco10p)
- COX2 (cytochrome c oxidase subunit 2)
- QCR10 (ubiquinol--cytochrome-c reductase subunit 10)
- MTC3 (Mtc3p)
- COX6 (cytochrome c oxidase subunit VI)
- COX3 (cytochrome c oxidase subunit 3)
- COX26 (Cox26p)
- VMA3 (H(+)-transporting V0 sector ATPase subunit c)
- MPC1 (pyruvate transporter MPC1)
- COB (cytochrome b)
- VOA1 (Voa1p)
- COX8 (cytochrome c oxidase subunit VIII)
- PXA2 (ATP-binding cassette long-chain fatty acid transporter PXA2)
- ATP5 (F1F0 ATP synthase subunit 5)
- VMA16 (H(+)-transporting V0 sector ATPase subunit c'')
- COX4 (cytochrome c oxidase subunit IV)
- MPC2 (mitochondrial pyruvate carrier)
- VMA11 (H(+)-transporting V0 sector ATPase subunit c')
- VMA5 (H(+)-transporting V1 sector ATPase subunit C)
- AI4 (intron-encoded DNA endonuclease aI4)
- QCR6 (ubiquinol--cytochrome-c reductase subunit 6)
- QCR9 (ubiquinol--cytochrome-c reductase subunit 9)
- ATP7 (F1F0 ATP synthase subunit d)
- MPC3 (mitochondrial pyruvate carrier)
- COX13 (cytochrome c oxidase subunit VIa)
- COX1 (cytochrome c oxidase subunit 1)
- ATP20 (F1F0 ATP synthase subunit g)
- QCR8 (ubiquinol--cytochrome-c reductase subunit 8)
- FTH1 (Fth1p)
- COX5A (cytochrome c oxidase subunit Va)
- QCR2 (ubiquinol--cytochrome-c reductase subunit 2)
- VMA7 (H(+)-transporting V1 sector ATPase subunit F)
- CYT1 (ubiquinol--cytochrome-c reductase catalytic subunit CYT1)
- AI3 (intron-encoded DNA endonuclease aI3)
- QCR7 (ubiquinol--cytochrome-c reductase subunit 7)
- COX9 (cytochrome c oxidase subunit VIIa)
- ATP8 (F1F0 ATP synthase subunit 8)
- TIM11 (F1F0 ATP synthase subunit e)
- VMA10 (H(+)-transporting V1 sector ATPase subunit G)
- ATP6 (F1F0 ATP synthase subunit a)
- ATP2 (F1F0 ATP synthase subunit beta)
- VMA1 (H(+)-transporting V1 sector ATPase subunit A)
- VMA8 (H(+)-transporting V1 sector ATPase subunit D)
- PXA1 (ATP-binding cassette long-chain fatty acid transporter PXA1)
- VPH1 (H(+)-transporting V0 sector ATPase subunit a)
- COX12 (cytochrome c oxidase subunit VIb)
- VMA22 (Vma22p)
- ATP14 (F1F0 ATP synthase subunit h)
- FTR1 (high-affinity iron permease FTR1)
- CCH1 (calcium channel protein CCH1)
- COR1 (ubiquinol--cytochrome-c reductase subunit COR1)
- RIP1 (ubiquinol--cytochrome-c reductase catalytic subunit RIP1)
- ATP1 (F1F0 ATP synthase subunit alpha)
- STV1 (H(+)-transporting V0 sector ATPase subunit a)
- VMA9 (H(+)-transporting V0 sector ATPase subunit e)
- VMA6 (H(+)-transporting V0 sector ATPase subunit d)
- VMA2 (H(+)-transporting V1 sector ATPase subunit B)
- COX7 (cytochrome c oxidase subunit VII)
- VMA4 (H(+)-transporting V1 sector ATPase subunit E)
- COX5B (cytochrome c oxidase subunit Vb)
- ATP3 (F1F0 ATP synthase subunit gamma)
- ATP19 (F1F0 ATP synthase subunit k)
- OLI1 (F0 ATP synthase subunit c)
- AI5_ALPHA (intron-encoded DNA endonuclease aI5 alpha)
- ATP17 (F1F0 ATP synthase subunit f)
- ATP18 (F1F0 ATP synthase subunit i)
- ATP16 (F1F0 ATP synthase subunit delta)
